Gene list: PMC4903900 F1
Species: Homo sapiens
Database: Enrichr library PFOCR Pathways 2023
Study: PMC4903900
Set type: genes read from a pathway figure of a published paper
Resource: https://pfocr.wikipathways.org/

Genes (9):
- BMI1 (BMI1 proto-oncogene, polycomb ring finger)
- SUZ12 (SUZ12 polycomb repressive complex 2 subunit)
- YY1 (YY1 transcription factor)
- PRC1 (protein regulator of cytokinesis 1)
- EED (embryonic ectoderm development)
- EZH1 (enhancer of zeste 1 polycomb repressive complex 2 subunit)
- EZH2 (enhancer of zeste 2 polycomb repressive complex 2 subunit)
- SIRT1 (sirtuin 1)
- YY2 (YY2 transcription factor)
